PRR4 (Homo sapiens): relations recorded in curated interaction databases

PRR4 interacts with APOA1 (BioGRID) [PMID 24981860]; ATP11C (BioGRID) [PMID 33961781]; AZGP1 (BioGRID) [PMID 24981860]; CLU (BioGRID) [PMID 24981860]; CP (BioGRID) [PMID 24981860]; DDX31 (IntAct/BioGRID) [PMID 28514442, 33961781]; DDX39B (BioGRID) [PMID 32989256]; DDX3X (BioGRID) [PMID 34445801]; DHRS12 (BioGRID) [PMID 33961781]; EBF2 (BioGRID) [PMID 33961781]; FGB (BioGRID) [PMID 24981860]; FKBP14 (BioGRID) [PMID 33961781]; GC (BioGRID) [PMID 24981860]; GET3 (IntAct/BioGRID) [PMID 32296183]; GIP (BioGRID) [PMID 33961781]; GJB5 (BioGRID) [PMID 33961781]; GNG8 (BioGRID) [PMID 33961781]; GOLGA8A (BioGRID) [PMID 33961781]; HBB (BioGRID) [PMID 24981860]; HBM (IntAct/BioGRID) [PMID 28514442, 33961781]; HP (BioGRID) [PMID 24981860]; HPX (BioGRID) [PMID 24981860]; IGLC1 (BioGRID) [PMID 24981860]; ITLN2 (BioGRID) [PMID 33961781]; KCNIP4 (IntAct/BioGRID) [PMID 26186194, 28514442].
PRR4 interacts with LAT (IntAct/BioGRID) [PMID 32296183]; LCN1 (BioGRID) [PMID 24981860]; LRRC15 (BioGRID) [PMID 33961781]; LRRC8E (BioGRID) [PMID 33961781]; MIEF1 (IntAct/BioGRID) [PMID 32296183]; MRPS5 (BioGRID) [PMID 33961781]; MUC7 (IntAct) [PMID 16203048]; NINL (BioGRID) [PMID 26485645]; NSD2 (IntAct/BioGRID) [PMID 24981860]; OR13C3 (BioGRID) [PMID 33961781]; ORM1 (BioGRID) [PMID 24981860]; P3H3 (BioGRID) [PMID 33961781]; PIK3CA (IntAct/BioGRID) [PMID 34591612]; PMEPA1 (BioGRID) [PMID 33961781]; S100A9 (BioGRID) [PMID 24981860]; SERPINA1 (BioGRID) [PMID 24981860]; SERPINA3 (BioGRID) [PMID 24981860]; SGTB (IntAct/BioGRID) [PMID 32296183]; SLC25A10 (BioGRID) [PMID 26186194, 28514442]; SNX27 (IntAct/BioGRID) [PMID 28514442, 33961781]; STATH (BioGRID) [PMID 24981860]; TF (BioGRID) [PMID 24981860]; TMEM176B (BioGRID) [PMID 33961781]; UBQLN1 (IntAct/BioGRID) [PMID 32296183]; UBQLN2 (IntAct/BioGRID) [PMID 32296183].
PRR4 interacts with USB1 (BioGRID) [PMID 33961781]; ZNF598 (BioGRID) [PMID 28685749].